Organism: Homo sapiens
Source: Harmonizome dataset GO Biological Process Annotations 2023
Set type: biological process
Association: gene-biological process associations from curated gene annotations
Measurement: association by literature curation

Genes (8):
- IL10 (interleukin 10)
- NFKBIA (NFKB inhibitor alpha)
- G3BP2 (G3BP stress granule assembly factor 2)
- FAF1 (Fas associated factor 1)
- CCDC22 (CCC complex scaffolding subunit CCDC22)
- TMSB4X (thymosin beta 4 X-linked)
- NFKBIB (NFKB inhibitor beta)
- PSMD10 (proteasome 26S subunit, non-ATPase 10)

Set: cytoplasmic sequestering of NF-kappaB
The selective interaction of the transcription factor NF-kappaB with specific molecules in the cytoplasm, thereby inhibiting its translocation into the nucleus. (Gene Ontology, GO_0007253)
Link: http://amigo.geneontology.org/amigo/term/GO_0007253
